Organism: Homo sapiens
Source: Harmonizome dataset GWASdb SNP-Phenotype Associations
Set type: phenotype
Association: gene-phenotype associations by manual GWAS curation
Measurement: genetic association by data aggregation from genome-wide association and other genetic association studies

Genes (365):
HLA-DRA, IL23R, STAT4, TSBP1, LPP, ATG16L1, NOTCH4, TNXB, BLTP1, OTUD3, ATXN2, ITGAM, HLA-DPA1, ERBB3, BAG6, TAP2, MCCD1, CARINH, HLA-F-AS1, EHMT2, CLEC16A, HLA-DMB, C2, NAA25, CD58,
NKX2-3, ETS1, CTSH, HLA-DQA2, HLA-DQB2, HLA-DRB4, IL13, EVI5, TAGAP, ZGPAT, CFB, TRAF1, TNFRSF1A, TNFSF14, AHI1, TNPO3, LACC1, BTNL2, PUS10, TNIP1, HLA-DQA1, TNFAIP3, GSDMB, CEP43, MST1,
MMEL1, BACH2, GLIS3, ANKRD55, CD86, SIRPG, IL2RA, HLA-DMA, CCR6, CD69, IFIH1, PRKD2, CYP24A1, METTL1, CDSN, PSORS1C1, POU5F1, CTLA4, CBLB, STAT3, SP140, PTPN2, TNFSF15, TCF19, SLC30A7,
KIF1B, BANK1, RNF5, BRD2, NCOA5, SPRED2, PPT2, CDKAL1, ZMIZ1, STAT2, LOC100506459, ITLN1, JAZF1, INAVA, ATXN2L, AGAP2, HORMAD2, SBNO2, DHX16, ICOSLG, AGER, TIMMDC1, MALT1, CD247, CD6,
IGF2, PHRF1, DKKL1, MAPK1, ZNF767P, SKAP2, ICOS, RNASEL, HLA-DPB1, PXK, PLEK, PVT1, ARHGAP31, CD40, CLECL1, CD226, SPATA2, MPV17L2, MERTK, C6orf15, ADAD1, SLC15A2, UBASH3A, BATF, CIMAP1B,
IL7R, CTNNA3, MLANA, ZFP90, LOC100506047, SLC44A4, IL17REL, MACIR, FAM107A, HLA-F, RPS6KB1, KCNMA1, ZBTB46, MANBA, SOX5, PRRC2A, HSPA1L, WHR1, MGAT5, EPS15L1, SKIC2, HCG22, HACE1, PRKRA, SPEF2,
LOC100294145, NELFE, SAE1, AK5, SUMF1, MSH5, MPHOSPH9, MYNN, SNHG28, TMEM39A, CLSTN2, SYK, GRB10, ARHGEF10, GPC5, PVR, ZNF433, KIF21B, VAV2, TRIM31, KANK1, MUCL3, LINC01551, ASAP1, PDZRN4,
CSMD1, LEKR1, NDFIP1, DNAJB11, RAPGEF5, RPL5, RREB1, RELN, FCRL3, NRXN1, MOG, C1GALT1, ALPK2, TRIM2, EGFL6, CHST12, PLCL2, NLRP11, CARMIL1, SLC24A3, TIAM1, TOGARAM2, TLL1, PCSK5, YWHAG,
MET, AXDND1, OPCML, TG, KPNB1, IL12A, LOC100506023, NCKAP5, GPR75-ASB3, SAMD12, VTI1A, POPDC3, POU2F3, FHIT, DDX39B, IMMP2L, HSDL1, ETV6, CDH18, PCDH7, DYSF, DIPK1A, ELMO1, ERBB4, PHACTR2,
HS6ST3, TRIM10, HDAC9, SDCBP2, NXN, TBC1D4, CLDN14, RNF213, PARD3B, TNKS, SMAD3, EFNA5, APBB1IP, MCTP2, CNDP2, GRM7, DGKQ, DPPA2, PKIA, HEMK1, RBMS3, CCHCR1, MAML3, GATC, CYFIP1,
NKAIN2, ALDH1A2, EVA1A, HSD17B2, CD300A, ZNF423, NSD1, CASK, COL27A1, SLIT3, NPHS2, DENND1A, ERG, TGFBR3, LRRC4C, PSORS1C2, ANKRD26P3, GRIK1, NRG1, GALNT17, CTNND2, STX8, E2F5, MAGEB10, TNP2,
RBFOX1, TRAPPC9, ST6GALNAC3, LOC388210, CACNA2D1, CPVL, MUC22, PTCHD1-AS, CPE, KSR2, ARHGEF12, CADM2, MUC21, SYN3, ZBTB20, CRACD, CPNE4, AACS, RIN2, BABAM2, ARHGEF3, TRIM26, ASB3, APOM, DNAAF4,
A2ML1, PLXNA2, CNTN6, ROBO2, OSBP2, NCF4, IL6, EPHA6, SFSWAP, LOC158435, RPS6KA1, ARHGAP17, PPP3CA, ZFP69, IL7, RAB3B, HNRNPLL, RRP1B, ALK, ARMC9, GFI1, AGBL1, KDM4C, TSPAN16, IRAK2,
GRIK4, GIMAP1-GIMAP5, DSCAML1, NOL10, TENM4, CENPM, AGPAT1, CHODL, RSPO2, NPAS3, C1QB, SUSD3, DOCK2, SORBS2, CADPS2, FBXO32, USP8, HPGDS, DNM3, LRRK1, UNC5B, PTGER3, CTNNA2, ICAM3, PDZD2,
CDH11, TTYH2, IL12RB2, HAPLN1, COL25A1, PAK5, TAFA1, MXD1, HDGFL3, DIAPH1, CYB5B, LOC440600, KLRB1, DSCAM, STK39

Gene list: abnormality of forearm bone
Link: http://jjwanglab.org/gwasdb/gwasdb2/gwasdb2/go_trait/HP:0040072
